Organism: Homo sapiens
Source: Enrichr library Virus-Host PPI P-HIPSTer 2020
Set type: human proteins that interact, or are predicted to interact, with a virus or viral protein
Resource: http://phipster.org/

Genes (53):
SQSTM1, VCAM1, EGFR, EZR, DIAPH1, TERF1, SRPK2, HSP90AA1, TRIB3, ESR1, ABL1, CBX5, BAG3, EP300, EVL, FASLG, PKM, MSN, YWHAH, VARS1, SUMO2, PAICS, FN1, TP53, TRAF2,
YWHAQ, HSP90AB1, YWHAB, STAT3, CTNNB1, VCP, APP, BRCA1, SERPINF2, CUL1, SRC, B2M, YWHAZ, CDK2, WASF1, TAP2, SFN, GRB2, TARS1, CSNK2A1, STAT1, ATM, YWHAE, NPM1, LILRB1,
CD8A, YWHAG, TERF2

Set: Norovirus Hu/GII/Seoul1488/KOR/2011 nonstructural protein
